# PMC9585487-NIHMS1838959-supplement-4.xlsx-FOXC1-bound upregulated-Table S3 FOXC1 Regulated Genes FOXC1

Organism: Homo sapiens
Source: Enrichr library Rummagene transcription factors
Set type: gene sets mined from supplementary tables of open-access papers
Resource: https://rummagene.com/

Genes (93):
IL7R, FAT1, STAC, HEXB, IFIT3, ATXN10, LTBP1, PTX3, TNFRSF11B, BAG3, LY6K, RPL37A, PLXNA2, IFIT2, NOMO1, CCN1, CDC42EP3, NF2, FKBP4, TRPA1, RND3, IER5, ITGA2, PFDN1, PRKCA,
MBNL1, RAB3B, ANXA2, MT1X, CAPN2, TM4SF1, CD55, DENND3, MAP3K14, NT5E, ABLIM3, RUMY4, FBN1, UNC5C, TMEM132B, GALNT2, PLEKHA6, NOMO2, TMTC1, PLAU, STK32B, COLEC10, CRIM1, TMEM156, RELN,
BCAR1, PAPPA, PRSS23, THBS1, MYLK, NR2F2, FAT3, FHL2, ASTN2, SMG1, CPA4, RUMY2, RUMY3, COL6A3, F3, DNMBP, RUMY1, ANXA2P2, TAGLN2, MYOF, CYP1B1, EPHB2, CDK6, ADRB2, TXNRD1,
SMURF2, HIPK2, MACF1, MT2A, NOMO3, TIPARP, SERPINE1, ANXA1, DDX47, FST, SERPINE2, PPIB, TRNP1, RPL37AP8, ATF3, CAV1, MGLL, P3H2

Study: PMC9585487
